Organism: Homo sapiens
Source: DISEASES (Jensen lab), knowledge channel; confidence from 1 to 5

Genes annotated directly (7):
- APP (amyloid beta precursor protein): confidence 4, AmyCo; UniProtKB-KW | confidence 5, MedlinePlus
- CST3 (cystatin C): confidence 4, AmyCo; UniProtKB-KW | confidence 5, MedlinePlus
- GSN (gelsolin): confidence 4, AmyCo; UniProtKB-KW | confidence 5, MedlinePlus
- IL31RA (interleukin 31 receptor A): confidence 5, MedlinePlus | confidence 4, UniProtKB-KW
- ITM2B (integral membrane protein 2B): confidence 4, AmyCo; UniProtKB-KW | confidence 5, MedlinePlus
- OSMR (oncostatin M receptor): confidence 5, MedlinePlus | confidence 4, UniProtKB-KW
- TTR (transthyretin): confidence 4, AmyCo; UniProtKB-KW | confidence 5, MedlinePlus

Genes annotated directly: confidence 4, UniProtKB-KW (18):
ABCA7 ADAM10 DBN1 GPNMB MEFV MT-ND1 MT-ND2 NLRP3 PPP5C PSEN1 PSEN2 SORL1 TACSTD2 TGFBI TM2D3 TNFRSF1A TREM2 UNC5C

Genes annotated directly: confidence 4, AmyCo (38):
- A2M (alpha-2-macroglobulin)
- ACTA2 (actin alpha 2, smooth muscle)
- ACTB (actin beta)
- ACTG1 (actin gamma 1)
- AGRN (agrin)
- ALB (albumin)
- APCS (amyloid P component, serum)
- APOA2 (apolipoprotein A2)
- APOC2 (apolipoprotein C2)
- APOC3 (apolipoprotein C3)
- AZGP1 (alpha-2-glycoprotein 1, zinc-binding)
- C3 (complement C3)
- C9 (complement C9)
- CLU (clusterin)
- DCD (dermcidin)
- EEF1A1 (eukaryotic translation elongation factor 1 alpha 1)
- FN1 (fibronectin 1)
- GPC1 (glypican 1)
- HBB (hemoglobin subunit beta)
- HBZ (hemoglobin subunit zeta)
- HSPG2 (heparan sulfate proteoglycan 2)
- INS (insulin)
- KRT1 (keratin 1)
- KRT14 (keratin 14)
- KRT5 (keratin 5)
- LACRT (lacritin)
- LAMA1 (laminin subunit alpha 1)
- LECT2 (leukocyte cell derived chemotaxin 2)
- LGALS7 (galectin 7)
- MFGE8 (milk fat globule EGF and factor V/VIII domain containing)
- NPPA (natriuretic peptide A)
- ODAM (odontogenic, ameloblast associated)
- SDC1 (syndecan 1)
- SDC2 (syndecan 2)
- SDC3 (syndecan 3)
- SEMG1 (semenogelin 1)
- SERPINA1 (serpin family A member 1)
- SERPINA3 (serpin family A member 3)

Genes annotated directly: confidence 4, AmyCo; UniProtKB-KW (9):
- APOA1 (apolipoprotein A1)
- APOA4 (apolipoprotein A4)
- APOE (apolipoprotein E)
- B2M (beta-2-microglobulin)
- FGA (fibrinogen alpha chain)
- LYZ (lysozyme)
- PRNP (prion protein (Kanno blood group))
- SAA1 (serum amyloid A1)
- SAA2 (serum amyloid A2)

Term: ICD10:E85
